Organism: Escherichia coli K-12
Source: Gene Ontology annotations
Aspect: molecular function
Evidence codes: IEA electronic annotation; NAS non-traceable author statement

Genes annotated directly (1):
- hcaD: enables, IEA

Complexes and other annotated entities (1):
- 3-phenylpropionate/cinnamic acid dioxygenase: enables, NAS PMID:9603882

GO term: ferredoxin-NAD+ reductase activity
Catalysis of the reaction: 2 reduced [2Fe-2S]-[ferredoxin] + NAD+ + H+ = 2 oxidized [2Fe-2S]-[ferredoxin] + NADH.
Identifier: GO:0008860
Synonyms: ferredoxin-NAD reductase activity
Parent terms: is a ferredoxin-[NAD(P)H] reductase activity
